GO term: L-methionine cycle
Species: Candida tropicalis MYA-3404
Database: Gene Ontology annotations
Description: A cyclic series of interconversions involving S-adenosyl-L-homocysteine, L-homocysteine, L-methionine and S-adenosyl-L-methionine (SAM). Couples utilization of the methyl group of SAM with recycling of the homocysteinyl group and regeneration of L-methionine.
Identifier: GO:0033353
Synonyms: activated methyl cycle; S-adenosylmethionine cycle; SAM cycle
Parent terms: is a L-methionine metabolic process; is a modified amino acid metabolic process; is a purine ribonucleoside metabolic process; is a S-adenosylmethionine metabolic process; is a homocysteine metabolic process
Aspect: biological process
Evidence codes: IEA electronic annotation

Genes annotated directly (1):
- CTRG_01277 (putative acireductone synthase): acts upstream of or within, IEA
